negative regulation of intrinsic apoptotic signaling pathway in response to DNA damage
Bos taurus, Gene Ontology annotations

Any process that stops, prevents or reduces the frequency, rate or extent of intrinsic apoptotic signaling pathway in response to DNA damage.

Identifier: GO:1902230
Synonyms: down regulation of intrinsic apoptotic signaling pathway in response to DNA damage; down-regulation of intrinsic apoptotic signaling pathway in response to DNA damage; downregulation of intrinsic apoptotic signaling pathway in response to DNA damage
Parent terms: is a regulation of intrinsic apoptotic signaling pathway in response to DNA damage; is a negative regulation of intrinsic apoptotic signaling pathway
Regulates: negatively regulates intrinsic apoptotic signaling pathway in response to DNA damage
Child terms with annotated genes: negative regulation of intrinsic apoptotic signaling pathway in response to DNA damage by p53 class mediator (7)
Aspect: biological process
Evidence codes: IEA electronic annotation; ISS sequence or structural similarity

Genes annotated directly (1):
- CLU (clusterin): involved in, ISS

Genes annotated directly: involved in, IEA (6):
- SNAI1 (snail family transcriptional repressor 1)
- TMEM161A (transmembrane protein 161A)
- TRIM32 (tripartite motif containing 32)
- CDKN2D (cyclin dependent kinase inhibitor 2D)
- DDIAS (DNA damage induced apoptosis suppressor)
- SNAI2 (snail family transcriptional repressor 2)

Further genes annotated to more specific terms (7):
- ATAD5 (ATPase family AAA domain containing 5)
- MARCHF7 (membrane associated ring-CH-type finger 7)
- KDM1A (lysine demethylase 1A)
- CD44 (CD44 molecule)
- CD74 (CD74 molecule)
- SIRT1 (sirtuin 1)
- ZNF385A (zinc finger protein 385A)
